Organism: Homo sapiens
Source: Enrichr library lncHUB lncRNA Co-Expression
Set type: genes whose expression correlates most with the named gene across public RNA-seq samples
Resource: https://amp.pharm.mssm.edu/lnchub/

Genes (100):
ADGRF3, AIF1L, ANK2, AQP2, ARHGAP24, ATP1B1, BSN, C11orf87, CABP1, CACNG3, CACNG8, CAMK2A, CAMKV, CASR, CCK, CDH16, CDKL1, CHN1, CLCNKA, CLDN19, COBLL1, CREG2, CYFIP2, CYP46A1, CYS1,
DDN, DNAJC6, DUSP9, EGF, EMX1, ESRRB, ESRRG, FBXL16, FXYD4, GABRA2, GABRA4, GRIN1, GRIN2B, HIPK4, HOXD8, HPCAL4, HSPA2, HTR5A, KCNA2, KCNJ1, KCNJ4, KCNS2, KCNV1, KCTD16, KIF5A,
MAGEE1, MCHR2, MFAP3L, MRPS6, MTURN, MYT1L, NAP1L2, NAPB, NCDN, NEUROD6, NRGN, PACSIN1, PDE1A, PFKFB3, PHF24, PHYHIP, PLCL1, PPP1R1A, PRKAR1B, PRKN, PRR35, PTGER3, PTPN5, RAB3A, RANBP3L,
RBFOX1, RGS7BP, SCN2A, SCN2B, SH3GL2, SIM1, SLC12A1, SLC12A5, SLC17A7, SLC4A10, SLC60A1, SLC6A7, SMIM43, SNAP25, SNCB, STX1B, SULT4A1, SYN1, SYN2, TAFA1, TMEM207, TMEM72, UMOD, VSNL1, WNT9B

Gene list: LINC01378
